endosomal transport (GO:0016197)
Drosophila melanogaster, FlyEnrichr library GO Biological Process GeneRIF Predicted zscore

Set type: genes predicted for the term from their co-expression with genes already linked to it

Genes (95):
AGO2, Akt, AlaRS, Apc, blanks, CDase, Cdc42, CG3251, Chc, cmet, cnk, cora, cpa, cpb, CtsL1, Cul2, Cyfip, Dark, Dcr-1, dl, dos, Dp1, egr, EndoGI, fs(1)Yb,
gammaCOP, garz, Ge-1, Gp93, Gr61a, Graf, Hem, Hipk, hyd, ImpL2, Jra, kay, kibra, kst, kto, Ku80, kuz, l(2)gd1, loco, Map205, MAPk-Ak2, mei-41, Moe, mop, msps,
mst, Myo31DF, Opa1, Pak3, Patj, Patronin, pes, Pi3K92E, Pngl, pnr, pnt, poe, PPO3, puc, Pvr, raw, Rbsn-5, RhoGAP18B, RhoGEF2, Rip11, RNaseZ, RtGEF, Sara, scf, scny,
Sec6, SMC1, spg, spi, sqh, SREBP, Stam, step, Strica, Swip-1, Sym, tefu, TER94, ush, Uvrag, Vps16A, Xbp1, Xrp1, yata, zfh1
